Extrinsic apoptosis suppressors, FerrDb: gene and evidence
Organism: Homo sapiens
Each line gives the evidence, then the gene.

GOBP: negative regulation of extrinsic apoptotic signaling pathway [SCRT2 inhibits Extrinsic-apoptosis; go] -> SCRT2
GOBP: negative regulation of extrinsic apoptotic signaling pathway [SIAH2 inhibits Extrinsic-apoptosis; go] -> SIAH2
GOBP: negative regulation of extrinsic apoptotic signaling pathway [GATA1 inhibits Extrinsic-apoptosis; go] -> GATA1
GOBP: negative regulation of extrinsic apoptotic signaling pathway [SNAI2 inhibits Extrinsic-apoptosis; go] -> SNAI2
GOBP: negative regulation of extrinsic apoptotic signaling pathway [IGF1 inhibits Extrinsic-apoptosis; go] -> IGF1
GOBP: negative regulation of extrinsic apoptotic signaling pathway [GSK3B inhibits Extrinsic-apoptosis; go] -> GSK3B
GOBP: negative regulation of extrinsic apoptotic signaling pathway [STRADB inhibits Extrinsic-apoptosis; go] -> STRADB
GOBP: negative regulation of extrinsic apoptotic signaling pathway [HTT inhibits Extrinsic-apoptosis; go] -> HTT
GOBP: negative regulation of extrinsic apoptotic signaling pathway [RELA inhibits Extrinsic-apoptosis; go] -> RELA
GOBP: negative regulation of extrinsic apoptotic signaling pathway [SERPINE1 inhibits Extrinsic-apoptosis; go] -> SERPINE1
GOBP: negative regulation of extrinsic apoptotic signaling pathway [PRDX2 inhibits Extrinsic-apoptosis; go] -> PRDX2
GOBP: negative regulation of extrinsic apoptotic signaling pathway [ACVR1 inhibits Extrinsic-apoptosis; go] -> ACVR1
GOBP: negative regulation of extrinsic apoptotic signaling pathway [ICAM1 inhibits Extrinsic-apoptosis; go] -> ICAM1
GOBP: negative regulation of extrinsic apoptotic signaling pathway [CTTN inhibits Extrinsic-apoptosis; go] -> CTTN
GOBP: negative regulation of extrinsic apoptotic signaling pathway [URS0000554A4F_9606 inhibits Extrinsic-apoptosis; go] -> URS0000554A4F_9606
GOBP: negative regulation of extrinsic apoptotic signaling pathway [NOL3 inhibits Extrinsic-apoptosis; go] -> NOL3
GOBP: negative regulation of extrinsic apoptotic signaling pathway [HSPA1A inhibits Extrinsic-apoptosis; go] -> HSPA1A
GOBP: negative regulation of extrinsic apoptotic signaling pathway [HSPA1B inhibits Extrinsic-apoptosis; go] -> HSPA1B
GOBP: negative regulation of extrinsic apoptotic signaling pathway [BMP4 inhibits Extrinsic-apoptosis; go] -> BMP4
GOBP: negative regulation of extrinsic apoptotic signaling pathway [IFI6 inhibits Extrinsic-apoptosis; go] -> IFI6
GOBP: negative regulation of extrinsic apoptotic signaling pathway [FGB inhibits Extrinsic-apoptosis; go] -> FGB
GOBP: negative regulation of extrinsic apoptotic signaling pathway [URS0000170CF4_9606 inhibits Extrinsic-apoptosis; go] -> URS0000170CF4_9606
GOBP: negative regulation of extrinsic apoptotic signaling pathway [LMNA inhibits Extrinsic-apoptosis; go] -> LMNA
GOBP: negative regulation of extrinsic apoptotic signaling pathway [IL7 inhibits Extrinsic-apoptosis; go] -> IL7
GOBP: negative regulation of extrinsic apoptotic signaling pathway [RPS6KB1 inhibits Extrinsic-apoptosis; go] -> RPS6KB1
